Organism: Homo sapiens
Source: Harmonizome dataset GeneSigDB Published Gene Signatures
Set type: PubMedID
Association: gene-PubMedID associations by PubMedID of publication reporting gene signature
Measurement: association by data aggregation

Genes (18):
- ADAM12 (ADAM metallopeptidase domain 12)
- ALX4 (ALX homeobox 4)
- C1orf53 (chromosome 1 open reading frame 53)
- CDCA2 (cell division cycle associated 2)
- DAP (death associated protein)
- FOXF1 (forkhead box F1)
- GATA3 (GATA binding protein 3)
- PAX6 (paired box 6)
- RASL11A (RAS like family 11 member A)
- RPS27L (ribosomal protein S27 like)
- SHH (sonic hedgehog signaling molecule)
- SIAH3 (siah E3 ubiquitin protein ligase family member 3)
- TGFB2 (transforming growth factor beta 2)
- TTC23L (tetratricopeptide repeat domain 23 like)
- WSCD2 (WSC domain sialate O sulfotransferase 2)
- WWTR1 (WW domain containing transcription regulator 1)
- ZNF566 (zinc finger protein 566)
- ZNF677 (zinc finger protein 677)

Gene list: 16007088-Table1
Study: PMID:16007088
Link: http://genesigdb.org/genesigdb/signaturedetail.jsp?signatureId=16007088-Table1
